Organism: Rattus norvegicus
Source: Alliance of Genome Resources disease annotations
Evidence codes: IEA electronic annotation

Associated genes (1):
- Slc1a1 (solute carrier family 1 member 1): implicated via orthology, IEA based on SLC1A1 (Hsa)

Disease: schizophrenia 18
A schizophrenia that has material basis in a mutation of the SLC1A1 gene on chromosome 9p24.2.
Identifier: DOID:0070093
Synonyms: schizophrenia susceptibility 18; SCZD18
Parent terms: is a monogenic disease; is a schizophrenia
